termination of RNA polymerase II transcription
Macaca mulatta, Gene Ontology annotations

A transcription termination process that completes the production of a primary RNA polymerase II transcript.

Identifier: GO:0006369
Synonyms: RNA 3'-end formation by RNA polymerase II; RNA polymerase II transcription termination; transcription termination from Pol II promoter; transcription termination from RNA polymerase II promoter
Parent terms: is a DNA-templated transcription termination; part of transcription by RNA polymerase II
Child terms with annotated genes: termination of RNA polymerase II transcription, poly(A)-coupled (2)
Aspect: biological process
Evidence codes: IBA biological aspect of ancestor; IEA electronic annotation

Genes annotated directly (3):
- MAZ (MYC associated zinc finger protein): involved in, IEA
- PCF11 (PCF11 cleavage and polyadenylation factor subunit): involved in, IEA
- XRN2 (5'-3' exoribonuclease 2): involved in, IEA

Genes annotated directly: involved in, IBA (5):
POLR2A, SETX, LOC693756, A0A5F7ZIA4, SSU72

Further genes annotated to more specific terms (1):
SCAF8
